Phenotype: decreased duration of protein localization to cell division site
Species: Schizosaccharomyces pombe
Database: PomBase single-locus phenotype annotations
Description: A cellular process phenotype observed in the vegetative growth phase of the life cycle in which a protein is localized to the cell division site for a shorter time than normal.
Identifier: FYPO:0002528
Synonyms: decreased duration of protein localisation to cell division site; decreased duration of protein localization to cell division site during vegetative growth; reduced duration of protein localization to cell division site
Parent terms: is a abnormal protein localization to cell division site

Genes whose perturbation gives this phenotype (2):
- scd1 (RhoGEF Scd1): scd1delta (deletion, microscopy) PMID:26941334
- cdc11 (SIN component scaffold protein cdc11): cdc11-S5A (amino_acid_mutation, Not assayed or wild type, microscopy) PMID:22419817
